Organism: Danio rerio
Source: Gene Ontology annotations
Aspect: biological process
Evidence codes: IMP mutant phenotype

Genes annotated directly (1):
- cyp19a1a (cytochrome P450 family 19 subfamily A member 1a): acts upstream of or within, IMP PMID:28575219

GO term: male germ-line sex determination
The determination of sex and sexual phenotype in a male organism's germ line.
Identifier: GO:0019100
Parent terms: is a primary sex determination, germ-line; is a germ-line sex determination; is a male sex determination
